lipopolysaccharide receptor activity
Homo sapiens, miEAA, miRPathDB GO Molecular function mature

microRNAs (1):
- hsa-miR-146a-5p
